Organism: Sus scrofa
Source: Gene Ontology annotations
Aspect: biological process
Evidence codes: IEA electronic annotation

Genes annotated directly (2):
- TERT (telomerase reverse transcriptase): involved in, IEA
- TSKU (tsukushi, small leucine rich proteoglycan): involved in, IEA

GO term: positive regulation of hair cycle
Any process that activates or increases the frequency, rate or extent of the cyclical phases of growth (anagen), regression (catagen), quiescence (telogen), and shedding (exogen) in the life of a hair.
Identifier: GO:0042635
Synonyms: up regulation of hair cycle; up-regulation of hair cycle; upregulation of hair cycle
Parent terms: is a regulation of hair cycle; is a positive regulation of multicellular organismal process
Regulates: positively regulates hair cycle
